Transcription factor: ZNF625 (zinc finger protein 625)
Species: Homo sapiens
Database: ChEA3 tissue library, lung
Content: genes co-expressed with the factor in samples of this tissue

Co-expressed genes (300):
CTC-359D24.3, SNX6P1, ZNF702P, ZNF718, CDIPTOSP, ZNF542P, RP11-1036E20.7, PPP1R2P1, H2BC12L, ALG1L2, LA16C-360H6.2, CIBAR1, XXBAC-BPG32J3.20, FAM187B2P, LRRC37A6P, ERCC8, AC068137.13, RP11-420K14.3, ZNF883, RPL19P14, OR7E38P, PKMP1, RPL23AP53, ZNF462, CTD-2313D3.1,
GLYATL1, FTH1P2, ZNF730, ZNF732, PKD1L3, ACTG1P21, CTD-2245F17.3, SETD9, ZNF525, GS1-259H13.13, RP4-803A2.1, RP11-553K23.2, RP11-343B5.1, H2BC12, VN1R81P, SSX2IP, AC093616.4, CTD-2331H12.8, KRT8P46, RP11-77K12.7, RSU1P3, NBPF3, RP11-756A22.7, CTD-2666L21.1, TSSK1B,
PRTFDC1, LY6G6E, H2BC21, H2BC9, TMEM167A, FAM27B, CSNK2A3, MTRF1L, ZNF93, POTEKP, ZNF28, ZNF833P, RP11-231C18.3, AC108938.5, ELL2P1, ZNF678, RP13-512J5.1, AC006116.27, OR2C3, LINC03124, ZNF418, AP3S1, HDAC9, ZNF761, RP11-495P10.10,
RP11-119D9.4, SLX4, LCORL, KIAA1586, RP4-631H13.5, MSANTD3-TMEFF1, MYO1H, RIMBP3C, NPM1P8, BARD1, CLEC20A, NDUFAF4, FRG1, VPS41, LIAT1, UBXN8, LRRTM1, MIPEPP3, E2F6P4, RP6-218J18.2, RPL7AP66, LZIC, MTRNR2L6, RAP1GDS1, ZNF560,
CSNK1A1, AC006116.20, UBA6, PDGFC, ZNF256, ACTR3P3, NPPA, NDP, RP4-614O4.11, SEPTIN7P6, AC090958.5, SORD2P, HNRNPA1P7, ZFP90, RPS4XP6, RP11-307N16.6, FTH1P5, OVOS2P, MISFA, NPM1P43, ENPP7P10, RP11-23J9.6, RPL7P57, RPS4XP17, CD99P1,
RP11-1223D19.1, PGPEP1L, POLR3G, RP11-543E8.2, KB-1205A7.1, ACSM4, RP11-206L10.8, FAM182B, AC144568.4, RP11-111F5.5, ZFAND1, RP11-15H20.8, MT1P3, ADORA2B, DCP2, SACS, SYNJ2BP-COX16, HAUS6P3, H1-12P, AC010980.2, UBE2Q2P16, OPA1, ADAMTS6, EEF1A1P27, TUBA1B,
ZNF367, SEPTIN14P19, NCBP2L, RP1-34B20.4, AC093724.2, ZNF185, LRRC37A15P, ITGB3, F13A1, PPP2R2D, EIF4ENIF1, TEX15, PARGP1, RPL7P42, TLK1, RP11-39C10.1, SLC35G2, DNAJC9, ZNF841, CDV3P1, SLC25A51, SNRPCP5, AIG1, RP11-574E24.3, KCNJ13,
PANX1, TUBB1, ADAT1, ZNF681, MTRNR2L7, CT45A8, EEF1A1P25, H3C4, RP11-334L9.1, CTC-428G20.1, ZNF816, SNX16, RP11-894J14.5, BRD3OS, AC009310.1, C18orf54, RPL29P24, MTRNR2L8, RP11-1217F2.1, ADRB3, GLRA1, WHR1B, AC005779.2, NOP16, TRIM34,
EEF1A1P12, RP11-672L10.5, CEP57L1, ZNF354C, LOXL3, RP11-204K16.1, ATP10D, CASP8AP2, AC092835.2, TMED8, RP3-406A7.1, RPSAP25, RP11-578C11.2, RP11-347C18.1, CTD-2122P11.1, WDR82P2, LA16C-3G11.7, PGAM1P2, MPL, RP11-296A18.5, NBPF7P, ERMAP, NF2, NDUFB5P1, AC108039.1,
GCSHP5, ST3GAL1P1, YWHAZP3, ARMC8, DIMT1, CTB-31N19.2, RP11-569D9.5, RP3-486I3.4, BUD13P1, RP11-255H23.2, PTENP1, NLK, RP3-370M22.8, TET1, HSP90B2P, RP11-756P10.3, RPL4P4, AC243587.1, HMGN2P5, EGF, PRSS53, OR2R1P, EFCAB13, RP11-249C24.12, ZNF727,
STON2, ADAM21, RP11-166N6.3, SUGT1P1, RBM4B, RP11-204C16.4, ERC2, SLC25A18, CTD-2574D22.6, RP11-322E11.6, RP11-111K18.1, XAGE1B, GLUD1P2, RP11-777B9.4, MSANTD3, H2BP1, UQCRHP2, TRHR, RBFA, RPS4XP21, LINC00674, JAM3, KIF28P, SH3BGRL2, SEC22B,
BNIP3P24, RPS15AP25, CTB-31N19.4, ENPP7P5, RP11-262H14.11, RP11-382B18.5, ENPP7P8, OSBP2, LGALS17A, RP4-777O23.3, RPSAP31, RP11-550F7.1, ENPP7P4, PLGLB2, CH17-13I23.3, ZNF608, ENPP7P14, SLC12A5, ZNF705EP, RPL10L, RANP3, RP11-147K6.2, PDE4DIPP4, RP11-508N12.3, AC007326.1
